# 20S methyltransferase complex

Organism: Homo sapiens
Source: Harmonizome dataset CORUM Protein Complexes
Set type: protein complex
Association: protein-protein complex associations from curated complexes
Measurement: association by literature curation

A large (20 S) protein complex that possesses protein arginine methyltransferase activity and modifies specific arginines to dimethylarginines in the arginine- and glycine-rich domains of several spliceosomal Sm proteins, thereby targeting these proteins to the survival of motor neurons (SMN) complex for assembly into small nuclear ribonucleoprotein (snRNP) core particles. Proteins found in the methylosome include the methyltransferase JBP1 (PRMT5), pICln (CLNS1A), MEP50 (WDR77), and unmethylated forms of SM proteins that have RG domains. (Gene Ontology, GO_0034709)

Genes (3):
- WDR77 (WD repeat domain 77)
- PRMT5 (protein arginine methyltransferase 5)
- CLNS1A (chloride nucleotide-sensitive channel 1A)

Link: http://mips.helmholtz-muenchen.de/genre/proj/corum/complexdetails.html?id=837
